Organism: Mus musculus
Source: MSigDB 2026.2.Mm, GO biological process

Members (12):
Arg2, Arg1, Nags, Asl, Otc, Cebpa, Nr1h4, Fh1, Htt, Agmat, Ass1, Cps1

Set: GOBP_UREA_CYCLE
urea cycle
Exact source: GO:0000050
